Organism: Homo sapiens
Source: Enrichr
Each entry lists genes read from a pathway figure of a published paper.

PMC2787666 F2: CASP9, CHEK1, PNKP, FANCE, VEGFA, PMS1
PMC2787730 F10: ILK, PTEN, CRK, FYN, VASP
PMC2787898 F1: MYD88, TRAF6, IRF3, TIRAP, TLR4
PMC6225629 F4: RPIA, RPE, GAPDH-PS15, TKT, LPA, GAPDH
PMC6667461 F1: APCS, TLR2, IL4, IL6, TH
PMC5725281 F9: TGFB1, SMAD3, SMAD2, BAX, NRF1, SIRT1, SOD1
PMC3942726 F1: RHEB, RPS6, TSC2, TSC1, EEF2
PMC6216032 F4: SMAD3, ATF3, SMAD2, TF, SMAD4, TRF
PMC4861839 F1: PTEN, TSC2, TSC1, RICTOR, PDK1, MTOR
PMC2792482 F3: IRF3, NOD2, TNF, TLR4, TLR3
PMC2792912 F6: BMP4, SI, SIX2, SOX9, PDGFB, BMPR1A
PMC2793049 F2: SOCS3, SRC, STAT3, SH2B1, TSC2, TSC1, MTOR, JAK2
PMC4021462 F4: LDHA, TH, MAL, AEN, DLD, ARAF, GIP, C2
PMC2796182 F4: SRC, FYN, CD47, FGF2, CD36, LPA
PMC2796203 F1: TF, EGF, GSK3B, STRAP, TRF, RHO, TGFBR1, CDC42
PMC2796203 F2: SMAD3, SMAD2, SMAD4, SMAD7, TGFBR1
PMC2796982 F3: VANGL2, WNT11, APC, DAAM1, WNT1, CDC42
PMC2796989 F1: SMAD3, SMAD2, SMAD4, SMAD7, TGFBR2, IL13RA1, IL13RA2
PMC2797270 F8: MYD88, TBK1, MAL, IRF3, LBP, CD14, TLR4
PMC3049335 F1: NQO1, MAF, PRX, KEAP1, TFAM
PMC2584013 F23: APAF1, TRADD, FADD, RAC1, TRAF2, BID
PMC6550017 F5: GRK2, GRK3, SMO, GPR161, ARHGAP36
PMC4278548 F1: ACE, MAL, PPY, AAMP, CIT
PMC7405837 F6: UGP2, AGL, PHKG1, PYGM, PHKA1, PGM2, GYS1
PMC2975200 F9: MYD88, HDAC6, CYLD, TRAF6, SQSTM1
PMC7313395 F3: RAD21, STAG2, MCM4, ATM, PLG, SKP2
PMC2805399 F8: SP1, MMP2, FAS, TIMP2, NFKB1
PMC2805793 F1: GSK3B, BAD, ERBB2, ERBB3, PTEN, GRB2, MTOR
PMC2806029 F2: ARG1, CPS1, ASL, OTC, SIRT4
PMC1698527 F10: TAF1, ATM, TAF4, TAF3, ATR, TAF2
PMC2807212 F3: SMAD4, FRS2, GRB2, SMAD7, SMAD6
PMC2807379 F6: GSK3B, APC, REST, LRP6, LRP5
PMC2807379 F8: SMO, SUFU, PTCH1, GLI2, GLI1, GLI3
PMC2808051 F1: BAX, ATM, PTEN, OGT, PDK1, MTOR
PMC2808051 F6: EEF2K, GSK3B, RHEB, PTEN, EEF2, MTOR, TYR, C2
PMC2808058 F1: NOTCH1, HEY1, HES2, ADAM10, PSEN1, BMP7
PMC3701226 F2: RASGRP1, BCL10, CD28, PLCG1, TSC2, TSC1, RAF1, MALT1
PMC2808158 F7: IL4R, IRS2, TRAF6, JAK3, JAK1
PMC2808458 F1: MYD88, TBK1, TRAF6, IRF3, IRAK1, IRAK4
PMC2810075 F6: CXCR1, FAS, PTEN, FADD, FOXO3

Collection: PFOCR Pathways 2023
